# increased T-helper 1 cell number

Organism: Mus musculus
Source: Mouse Genome Informatics, Mammalian Phenotype annotations of single-gene genotypes

greater number of the subset of the type of T-helper cell whose cytokine production favors cellular immune responses and delayed type hypersensitivity

Genes whose perturbation gives this phenotype (17):
- B2m (beta-2 microglobulin): B2m<tm1Unc>/B2m<tm1Unc> PMID:17562770
- Dusp14 (dual specificity phosphatase 14): Dusp14<Gt(OST210117)Lex>/Dusp14<Gt(OST210117)Lex> PMID:24403530
- Il9r (interleukin 9 receptor): Il9r<tm1Jcrd>/Il9r<tm1Jcrd> PMID:19433802
- Itgb2 (integrin beta 2): Itgb2<tm1Bay>/Itgb2<tm1Bay> PMID:14634077
- Lgals9 (lectin, galactose binding, soluble 9): Lgals9<tm1Glp>/Lgals9<tm1Glp> PMID:18282810
- Mbd2 (methyl-CpG binding domain protein 2): Mbd2<tm1Bh>/Mbd2<tm1Bh> PMID:34420035
- Mirc33: Mirc33<tm1.1Cwh>/Mirc33<tm1.1Cwh> PMID:22772450
- Nlrp3 (NLR family, pyrin domain containing 3): Nlrp3<tm1Wstr>/Nlrp3<+> PMID:19501001
- Nup210 (nucleoporin 210): Nup210<tm1b(EUCOMM)Hmgu>/Nup210<tm1b(EUCOMM)Hmgu> PMID:30323813
- Pdcd1 (programmed cell death 1): Pdcd1<tm1.1Liux>/Pdcd1<tm1.1Liux> PMID:22949674
- Reg3g (regenerating islet-derived 3 gamma): Reg3g<tm1.1Lvh>/Reg3g<tm1.1Lvh> PMID:21998396
- Tap1 (transporter 1, ATP-binding cassette, sub-family B (MDR/TAP)): Tap1<tm1Arp>/Tap1<tm1Arp> PMID:17562770
- Tgfb1 (transforming growth factor, beta 1): Tgfb1<tm1Doe>/Tgfb1<tm1Doe> PMID:11342667
- Tnfsf12 (tumor necrosis factor (ligand) superfamily, member 12): Tnfsf12<tm1Ash>/Tnfsf12<tm1Ash> PMID:16325585
- Unc93b1 (unc-93 homolog B1, TLR signaling regulator): Unc93b1<tm1.1Kmiy>/Unc93b1<tm1.1Kmiy> PMID:21683627
- Vsig4 (V-set and immunoglobulin domain containing 4): Vsig4<tm1Gne>/Vsig4<tm1Gne> PMID:30662948
- Vtcn1 (V-set domain containing T cell activation inhibitor 1): Vtcn1<tm1Xxz>/Vtcn1<tm1Xxz> PMID:21727190

Identifier: MP:0008086
Synonyms: increased helper T cell type 1 cell number; increased helper T lymphocyte type 1 cell number; increased helper T-cell type 1 cell number; increased helper T-lymphocyte type 1 cell number; increased T helper 1 cell number; increased TH1 cell number
Parent terms: is a increased CD4-positive, alpha-beta T cell number; is a abnormal T-helper 1 cell number; is a increased T-helper cell number
